PMC9538974-JCB 202111137 TableS3.xlsx-AD16 EX527 Up Genes GO BP-Unnamed 89
Homo sapiens, Enrichr library Rummagene signatures

Study: PMC9538974
Set type: gene sets mined from supplementary tables of open-access papers
Resource: https://rummagene.com/

Labelled up (23):
- A2M (alpha-2-macroglobulin)
- ABCC4 (ATP binding cassette subfamily C member 4 (PEL blood group))
- ACTN1 (actinin alpha 1)
- ADCY9 (adenylate cyclase 9)
- AKR1C1 (aldo-keto reductase family 1 member C1)
- AKR1C2 (aldo-keto reductase family 1 member C2)
- AKR1C3 (aldo-keto reductase family 1 member C3)
- AKR1C4 (aldo-keto reductase family 1 member C4)
- ANKS1A (ankyrin repeat and sterile alpha motif domain containing 1A)
- ARHGAP35 (Rho GTPase activating protein 35)
- CARMIL1 (capping protein regulator and myosin 1 linker 1)
- EPHB2 (EPH receptor B2)
- HTT (huntingtin)
- LAMA3 (laminin subunit alpha 3)
- LPIN3 (lipin 3)
- MAP2K2 (mitogen-activated protein kinase kinase 2)
- MCTP1 (multiple C2 and transmembrane domain containing 1)
- MLST8 (MTOR associated protein MLST8)
- PITPNM1 (phosphatidylinositol transfer protein membrane associated 1)
- PLXNA3 (plexin A3)
- SFRP5 (secreted frizzled related protein 5)
- TRIM32 (tripartite motif containing 32)
- UNC5B (unc-5 netrin receptor B)
